Gene list: narcolepsy
Species: Homo sapiens
Database: Harmonizome dataset GWASdb SNP-Disease Associations
Description: A sleep disorder that involves an excessive urge to sleep at inappropriate times, such as while at work. (Human Disease Ontology, DOID_8986)
Link: http://jjwanglab.org/gwasdb/gwasdb2/gwasdb2/go_trait/DOID:8986
Set type: disease
Association: gene-disease associations by manual GWAS curation
Measurement: genetic association by data aggregation from genome-wide association and other genetic association studies

Genes (173):
MRPL24, TSBP1, CENPC, TAP2, GRIN2A, JAKMIP2, NOTCH4, FAM171A1, CCDC68, HLA-DQA2, OXR1, NPFFR2, ITGA3, CDKAL1, POLI, GPC5, JPH1, CTNND2, CSMD3, PHF20, TRIM9, CATSPER4, ACSS1, ELMO1, NOX4,
MCC, LOC100507377, ZYG11B, TMEM108, FOLR1, DNAH8, WDR48, NDST3, VAT1L, NKAIN3, SDK1, PRCP, HLA-DQA1, SUN5, MAGI1, C8orf34, RIT2, LYRM4, TIAM1, GRM8, RBFOX1, TMEM131L, DLGAP1, PYROXD2, MAP3K7,
PALLD, FHOD3, FSTL5, TF, TCERG1, ATG5, EGFLAM, AGTR1, ANO3, PDE4B, RYR2, GRM5, NRXN1, BCR, CA10, NKAIN2, FHIT, GRID1, FOXP2, ASTN1, RBMS3, ATF6, UNC5D, VAV1, CTNNA2,
KLF12, CYB5B, PSMA5, RNGTT, TANC2, RAD50, VAV2, PPARA, SFRP1, SERAC1, NT5DC1, LOC339166, LINC00536, BTNL2, PIK3AP1, DPYD, MICAL2, CACNG2, GLIS3, MDGA2, DDAH1, NOL4, ANTXR2, MRAS, HINT3,
DCDC2C, DHODH, DCHS1, SLC14A2, DAP3, GALNT14, VDR, FRMPD2, CDK8, BLMH, CEP112, DYNC2LI1, ADAMTSL3, SERPINB5, HLA-DRA, HDAC9, HLA-DQB2, LOC401324, EPHB1, SHC4, EDNRA, SHKBP1, ZNF365, PDE7B, LOC100294145,
BARX2, SWAP70, ITCH, TBL1XR1, GABRG3, HOXD-AS2, ASIC2, TOGARAM2, PPAN, KALRN, TENM2, HLA-F-AS1, FGF10, FRY, AK5, SERPING1, NXPH1, CILP, DENND3, DPP10, NUP37, TMEM132B, SLC28A3, STIM1, HLA-DQB1,
SLC18A2, HS6ST3, ALKBH8, FXN, AKAP6, NFRKB, AGBL1, TAP1, SNX29, CHKB-CPT1B, PIK3IP1, FREM2, LRRC4C, MAPT-AS1, COLGALT1, LRRN1, UBXN2B, PREX1, CFAP69, LAMA1, HAL, SLC2A9, SNX6
